cis-Golgi network membrane
Dictyostelium discoideum, Gene Ontology annotations

The lipid bilayer surrounding any of the compartments that make up the cis-Golgi network.

Identifier: GO:0033106
Synonyms: cis Golgi network membrane
Parent terms: is a bounding membrane of organelle; part of cis-Golgi network
Aspect: cellular component
Evidence codes: IBA biological aspect of ancestor

Genes annotated directly (1):
- trappc3 (trafficking protein particle complex subunit 3): is active in, IBA
